H4 histone acetyltransferase complex
Bos taurus, Gene Ontology annotations

A protein complex which is capable of H4 histone acetyltransferase activity.

Identifier: GO:1902562
Parent terms: is a histone acetyltransferase complex
Child terms with annotated genes: H4/H2A histone acetyltransferase complex (20); NSL complex (9); MSL complex (4)
Aspect: cellular component
Evidence codes: IEA electronic annotation

Genes annotated directly (3):
- ATF2 (activating transcription factor 2): part of, IEA
- KANSL1 (KAT8 regulatory NSL complex subunit 1): part of, IEA
- KANSL1L (KAT8 regulatory NSL complex subunit 1 like): part of, IEA

Further genes annotated to more specific terms (30):
- MSL3 (MSL complex subunit 3)
- WDR5 (WD repeat domain 5)
- ACTL6A (actin like 6A)
- RUVBL1 (RuvB like AAA ATPase 1)
- ACTBL2 (actin beta like 2)
- ACTL8 (actin like 8)
- MRGBP (MRG domain binding protein)
- ACTB (actin beta)
- ACTG1 (actin gamma 1)
- RUVBL2 (RuvB like AAA ATPase 2)
- EP400 (E1A binding protein p400)
- MBTD1 (mbt domain containing 1)
- OGT (O-linked N-acetylglucosamine (GlcNAc) transferase)
- MCRS1 (microspherule protein 1)
- KAT5 (lysine acetyltransferase 5)
- KANSL3 (KAT8 regulatory NSL complex subunit 3)
- HCFC1 (host cell factor C1)
- MEAF6 (MYST/Esa1 associated factor 6)
- MSL1 (MSL complex subunit 1)
- EPC1 (enhancer of polycomb homolog 1)
- YEATS4 (YEATS domain containing 4)
- ACTL6B (actin like 6B)
- KAT8 (lysine acetyltransferase 8)
- MSL2 (MSL complex subunit 2)
- KANSL2 (KAT8 regulatory NSL complex subunit 2)
- ING3 (inhibitor of growth family member 3)
- EPC2 (enhancer of polycomb homolog 2)
- PHF20 (PHD finger protein 20)
- DMAP1 (DNA methyltransferase 1 associated protein 1)
- VPS72 (vacuolar protein sorting 72 homolog)
